signal transduction involved in DNA damage checkpoint
Homo sapiens, miEAA, miRPathDB GO Biological process mature

microRNAs (54):
hsa-let-7b-5p, hsa-miR-106a-5p, hsa-miR-106b-5p, hsa-miR-1207-5p, hsa-miR-125a-5p, hsa-miR-125b-5p, hsa-miR-130b-3p, hsa-miR-148a-3p, hsa-miR-152-3p, hsa-miR-15a-5p, hsa-miR-182-5p, hsa-miR-185-5p, hsa-miR-193b-3p, hsa-miR-19a-3p, hsa-miR-200b-3p, hsa-miR-200c-3p, hsa-miR-203a-5p, hsa-miR-20a-5p, hsa-miR-20b-5p, hsa-miR-212-3p, hsa-miR-223-3p, hsa-miR-24-3p, hsa-miR-25-3p, hsa-miR-26a-5p, hsa-miR-30a-5p,
hsa-miR-32-5p, hsa-miR-328-5p, hsa-miR-34a-5p, hsa-miR-34c-5p, hsa-miR-3616-3p, hsa-miR-363-3p, hsa-miR-3659, hsa-miR-367-3p, hsa-miR-376c-3p, hsa-miR-410-3p, hsa-miR-429, hsa-miR-4428, hsa-miR-4447, hsa-miR-4472, hsa-miR-449a, hsa-miR-4531, hsa-miR-5003-5p, hsa-miR-505-5p, hsa-miR-572, hsa-miR-574-3p, hsa-miR-596, hsa-miR-6074, hsa-miR-663a, hsa-miR-6740-5p, hsa-miR-6755-5p,
hsa-miR-6805-5p, hsa-miR-6885-5p, hsa-miR-92a-3p, hsa-miR-935
